GO term: tRNA 3'-end processing
Species: Drosophila melanogaster
Database: Gene Ontology annotations
Description: The process in which the 3' end of a pre-tRNA molecule is converted to that of a mature tRNA.
Identifier: GO:0042780
Synonyms: tRNA 3' processing
Parent terms: is a tRNA processing; is a RNA 3'-end processing
Child terms with annotated genes: tRNA 3'-terminal CCA addition (1); mitochondrial tRNA 3'-end processing (2)
Aspect: biological process
Evidence codes: IBA biological aspect of ancestor; IDA direct assay; IMP mutant phenotype

Genes annotated directly (2):
- CG4611 (uncharacterized protein): involved in, IBA
- RNaseZ (Ribonuclease Z): involved in, IMP PMID:21146608; IMP PMID:23867108; IMP PMID:26553808; IDA PMID:29045449

Further genes annotated to more specific terms (1):
- CG2100 (uncharacterized protein)
